Gene set: MIER2 human tf ARCHS4 coexpression
Species: Homo sapiens
Database: Enrichr library ARCHS4 TFs Coexp
Set type: genes whose expression correlates most with the named gene across public RNA-seq samples
Resource: http://amp.pharm.mssm.edu/archs4

Genes (299):
AC005077.8, AC009120.8, AC009299.4, AC009517.2, AC012512.1, AC026150.6, AC079248.1, AC079753.4, AC093107.7, ACADSB, ADAP1, ADGRF2P, ADRM1, AKT1S1, AL136097.1, AMDHD2, ANKLE1, AP1M1, AP5Z1, ARFGAP1, ARHGAP22, ARHGDIA, ARL10, ARSG, ASB16,
ASB3, ATAD3B, ATP13A2, ATXN3, BAX, BCAR1, BICRA, BTBD19, BYSL, C10orf53, C12orf60, C19orf47, C21orf58, CACTIN, CARM1, CBARP, CCDC122, CCDC124, CCDC74BP1, CD151, CD276, CD320, CDCA4, CDT1, CFAP92,
CHERP, CHFR, CIC, CLN3, COMTD1, CTB-50L17.10, CTB-60B18.10, CTD-2192J16.22, CTU2, CYSLTR1, DBN1, DDX54, DEGS2, DLGAP3, DOCK6, DOHH, DOT1L, DPEP3, DPY19L2P2, EHMT2, ENG, ENTREP3, EPHB4, EPN1, ERCC2,
ERF, FAM169BP, FAM234A, FAM27D1, FAM86MP, FBXL19, FBXO31, FHIP2B, FHOD1, FLYWCH1, FOXA3, FOXP4, FSCN1, FTLP15, FZR1, GAGE2E, GET4, GNB2, GRAMD1A, HBG2, HCFC1, HGS, HM13, HPS6, HSPBP1,
IDUA, INGX, INTS1, INTS11, KCNC4, KCNK6, KCNN4, KDELR1, KLC3, KLF1, KLF16, KMT2B, KMT5C, KRT26, LIMK1, LINC02898, LMF2, LONP1, LRFN4, LTBP3, LTBR, MAGEA12, MAN1B1, MAP1S, MAP2K2,
MAP2K7, MAU2, MBD3, MC2R, MCOLN1, MED15, MED16, MED25, MFSD2B, MICALL1, MPV17L2, MROH6, MROH7, MRPL41, MRPS2, MRPS34, MTG2, MTHFSD, MTND5P19, MYBL1, MYLK3, NACAP5, NACC1, NBPF3, NBPF6,
NCKAP5L, NCLN, NCOR2, NDOR1, NDP, NECTIN2, NECTIN4-AS1, NELFA, NELFB, NPAS1, NT5DC2, OPA3, OR8B7P, P3H1, PAK4, PCSK7, PDLIM7, PDP2, PEDS1, PELP1, PGPEP1, PIAS4, PIDD1, PIF1, PKD1L2,
PLCXD1, PLD3, PLEKHH3, PLK3, PLOD1, PLXNA3, POLD1, POLQ, POLR2E, POLRMT, POU2AF1, PPIAL4G, PPP1R12C, PPP1R37, PRR12, PTPN23, QPCTL, QPRT, RAB11B, RALY, REX1BD, REXO1, RFNG, RILPL2, RNH1,
RP1-164F3.8, RP11-1212A22.1, RP11-433O3.1, RP11-434D2.9, RP11-452D2.2, RP11-460E7.8, RP11-478B9.2, RP11-506B6.7, RP11-536C10.3, RP11-548K12.6, RP11-80H5.5, RP11-844G16.1, RP11-89K11.1, RP4-791C19.1, RPL23AP51, RPL23AP60, RPL23AP88, RPL31P63, RPL5P26, RPL7AP31, RPSAP41, RUSC2, SCAF1, SCAMP4, SCRIB,
SEMA6B, SEPTIN7P2, SERBP1P3, SERPINH1, SF3A2, SGTA, SH3GL1, SHANK1, SHISAL2A, SIN3B, SLC16A3, SLC22A20P, SLC25A5P1, SLC4A5, SLX1A, SNX15, SNX8, SPHK1, SPHK2, SPINDOC, SPIRE2, SPNS1, ST3GAL2, STAC2, STK11,
STRN4, SYMPK, TADA3, TAF6, TAPBP, TBC1D10B, TBX19, THOP1, TM7SF3, TMEM161A, TMEM201, TMEM212, TONSL, TRAPPC5, TRIM28, TRIOBP, TRIP6, TTC7B, TTYH3, UAP1L1, UBE2S, VARS1, VCX3B, VPS37C, WBP1L,
WDR18, WDR62, WDR83, WFDC1, WIZ, WTIP, XAB2, XPO6P1, YIF1B, YTHDC1, ZDHHC24, ZDHHC8, ZFPM1, ZNF444, ZNF512B, ZNF585B, ZNF593, ZNF598, ZNF670-ZNF695, ZNF696, ZNF764, ZNF865, ZSWIM4, ZYX
